Organism: Homo sapiens
Source: Biocyc, Enrichment Map gene sets

Genes (4):
- NMNAT3 (nicotinamide nucleotide adenylyltransferase 3)
- NAMPT (nicotinamide phosphoribosyltransferase)
- NMNAT1 (nicotinamide nucleotide adenylyltransferase 1)
- NMNAT2 (nicotinamide nucleotide adenylyltransferase 2)

Pathway: NAD salvage
Identifier: NAD-BIOSYNTHESIS-III
